Organism: Homo sapiens
Source: Harmonizome dataset CTD Gene-Chemical Interactions
Set type: chemical
Association: gene-chemical associations by manual literature curation
Measurement: association by literature curation

Genes (80):
ACTN1, ADM, AHR, AKT1, ATP2A3, CALCA, CALR, CAMK2A, CASP3, CASP8, CCL11, CCL2, CCL3, CCL4, CCL5, CD40LG, CD86, CDK5R1, CFL1, CFTR, CHUK, CSF2, CSNK2A1, CXCL8, CYP1A1,
DNMT1, DRD3, EGF, EGR1, FASLG, FOS, GH1, HEXB, HRH2, HSPA5, IFNG, IL10, IL1B, IL2, IL21, IL2RA, IL4, IL5, IL6, JUN, KCNN3, KCNN4, KRAS, LAMP1, MAP2K1,
MAPK1, MAPK3, MAPT, MYL9, NCS1, NFATC1, NFATC3, NFATC4, NFE2L2, NFKBIA, PLD2, POU2F1, PPP2CA, PPP2CB, PRKCQ, PSMB10, PSMB8, PTK2B, RCAN1, SFTPB, SFTPC, SLC39A7, SOD2, STIM1, SYN1,
TFRC, TNF, TNFRSF4, TRPV1, ZEB1

Gene set: Ionomycin
A very long-chain fatty acid that is docosa-10,16-dienoic acid which is substituted by methyl groups at positions 4, 6, 8, 12, 14, 18 and 20, by hydroxy groups at positions 11, 19 and 21, and by a (2',5-dimethyloctahydro-2,2'-bifuran-5-yl)ethanol group at position 21. An ionophore produced by Streptomyces conglobatus, it is used in research to raise the intracellular level of Ca(2+) and as a research tool to understand Ca(2+) transport across biological membranes. (Chemical Entities of Biological Interest Ontology, CHEBI_63954)
Link: http://ctdbase.org/detail.go?type=chem&acc=D015759
